# cyclic nucleotide catabolic process

Organism: Mus musculus
Source: Gene Ontology annotations
Aspect: biological process
Evidence codes: IEA electronic annotation; IMP mutant phenotype

The chemical reactions and pathways resulting in the breakdown of a cyclic nucleotide, a nucleotide in which the phosphate group is in diester linkage to two positions on the sugar residue.

Genes annotated directly (2):
- Cnp (2',3'-cyclic nucleotide 3' phosphodiesterase): involved in, IMP PMID:23922219; IEA
- Pde2a (phosphodiesterase 2A, cGMP-stimulated): involved in, IEA

Further genes annotated to more specific terms (13):
Gnat1 Pde10a Pde1a Pde4a Pde4b Pde4c Pde4d Pde5a Pde7a Pde7b Pde8a Pde8b Pde9a

Identifier: GO:0009214
Synonyms: cyclic nucleotide breakdown; cyclic nucleotide catabolism; cyclic nucleotide degradation
Parent terms: is a nucleotide catabolic process; is a cyclic nucleotide metabolic process
Child terms with annotated genes: cAMP catabolic process (10); cGMP catabolic process (6)
